Responder T cell, Salivary gland
Homo sapiens, CellMarker 2.0

Papers: Regulatory roles of IL-10-producing human follicular T cells. The Journal of experimental medicine 2019 (PMID 31209070)
Tissue: Salivary gland
Condition: normal

Marker genes (2):
- CD4 (CD4 molecule): experiment (PMID 31209070)
- CD3: experiment (PMID 31209070)
